# 18362358-Table5 (part 1 of 2)

Organism: Homo sapiens
Source: Enrichr library GeneSigDB
Set type: gene signatures transcribed from tables of published papers
Resource: https://pubmed.ncbi.nlm.nih.gov/22110038/

Genes (3353):
CCDC126, SDC2, DYNC1LI1, CEBPG, HECA, CASK, KLKB1, DOCK9, GPHN, ZNF134, UBA3, WBP4, NKIRAS1, TTC28, MLLT10, RPS27A, MAPK1, RAB7A, UHRF2, QNG1, NEDD4L, LYAR, PURB, HEXIM1, SOD2,
DSC2, WEE1, NAF1, FUT4, LRIG2, PSMC2, MDM2, CSTF2T, GNPTAB, SP1, PFDN4, BUB1, CAPZA1, HSDL2, PDP1, EPG5, CTNND1, POC5, NRP1, NR3C2, LATS1, RIPK1, ZNF599, RAB6A, SUMO1,
COMMD10, HEXB, BEX4, RGS2, GPAM, ZSWIM6, WASF3, DDIAS, GZF1, SDAD1, WARS2, NIPSNAP3A, GOSR1, INTS7, TCF12, NIBAN1, APAF1, SFR1, NUDT16, JPH1, CLPX, HERC6, ORC2, AC109446.1, RPE,
LCOR, EBF2, MED4, RAD21, TEAD1, PSD3, NDUFS1, DHX29, KDM6A, EPB41L5, PLPP6, KCTD20, COPB2, CCDC28A, PAPOLA, HSDL1, MED20, GLRX3, FAM91A1, LRBA, STX7, EXOC6B, FMR1, TRIM6, RAB4A,
SEL1L3, TASOR, MTF2, MEF2C, DLGAP5, LCORL, WDR3, PDIA3, RPL5, H2AZ2, ZNF33A, FASTKD2, MDM4, HSPA6, DIS3, MTCH2, NAP1L3, PSMD14, RRM2, IGF2BP3, GPCPD1, TIMM21, TTPAL, VCAN, MED23,
MGME1, SIN3A, SH3BP5, RCOR3, NIPA1, TEX14, VBP1, PABPN1, DLAT, SLC16A1, ANKFY1, CALM2, SKIC3, CTCF, ASB7, RAPGEF6, ENC1, CARMIL1, EYA4, ACSL1, SPMIP4, SLU7, DCPH1, FAT1, ZNF23,
PIK3AP1, TNNC2, THUMPD3, NASP, ZNF420, TAF2, RGPD6, ARL4C, MASTL, SLC24A1, ERAP1, ENDOD1, SEC11A, MARF1, TSC22D2, VPS26A, ZMYM2, BNIP3L, NAP1L1, FBXO4, RARB, MCL1, BLOC1S5, MCM4, CCNJ,
SCYL2, LHFPL6, MYEF2, GLT8D1, UTP14C, LBR, PAFAH1B2, SMIM14, ANAPC1, CNOT7, NADK2, PPP4R2, CREBBP, SC5D, NAA15, MON2, IKZF5, TSHZ1, FNIP2, TTF1, ZYG11B, WAPL, R3HCC1L, BUB3, C6orf120,
SLC35B4, ZNF143, PLPP5, MTERF3, CDC42BPA, HGS, RIOK3, WASHC3, RPF1, MCC, ENAH, ZC3H7B, EPRS1, CBX3, SMAD5, SBF2, ZNF14, PGBD1, RBL2, KATNA1, ZMPSTE24, ARID4B, COIL, PTPRJ, ATP13A3,
NFATC2IP, VAMP7, JAM2, ZNF12, SMAD2, EPDR1, NUDT15, DDX42, MCM6, MECOM, ANK2, ETNK1, ZNF280B, MYCBP, TP53INP1, VPS41, ULK2, BZW1, ADGRG2, ZBED8, ZNF45, MAPK9, MTRES1, SDHC, ZFAND1,
PSMF1, MRTFB, FRMD4A, ZNF177, NAA35, CYP2R1, AK2, UBE2B, FAM168B, SLC30A9, MAP2K2, SENP1, DCTN6, NUMB, PK4P, POLR1F, RBBP4, TXNRD1, ISOC1, SERINC1, COP1, NUP62CL, C1orf216, FNDC3A, NR2F2,
FDXACB1, BPNT2, SPART, KLHL13, SHISA2, CANX, KIF11, PLEKHA5, RPL31, MMUT, NUP133, IPO5, ERLEC1, RBMX, TCP11L1, GALNT13, CEP350, ZCCHC7, AGO4, PAN3, DSP, PAFAH1B1, EAPP, PRMT9, LRRFIP1,
DPH3, ZFHX4, RNGTT, ELK3, CNOT9, CGNL1, RAB11FIP2, AIMP1, AASDHPPT, PPWD1, CEP20, GHR, POLR2M, SCN3B, ZBTB34, ESYT2, WDR89, KAT6B, GPHRA, PCYT1A, ADO, PTCD2, ULK1, GSPT1, EXOC8,
CCDC88C, PROSER1, FBXO8, ZNF252P, GTF2I, WDFY1, SLC4A5, RBM6, FOXO1, MYNN, NAV1, ATG3, SKAP2, ELL3, IFT38, USP24, ANKMY2, QSER1, UBR2, ALG5, PRKCB, ZNF532, EFNA5, BMI1, AFDN,
TTC19, CRLS1, RIOK1, ANXA3, UBE4A, N4BP2L2, SLC25A13, CYP27C1, KIT, USP6NL, BICD1, BUB1B, RPAP2, ZNF75A, CCDC14, NDFIP1, HAPSTR1, TARS3, RNF103, RMND1, SEC24B, SNRPD1, FAM199X, TTC39C, ADAM10,
NUP153, TSLIG2, RAD17, UTP15, PUS7, SMC6, FKTN, LARS1, RABGEF1, PCDHA6, CSNK1G1, NEK9, MAML3, WAC, MAGOHB, NUCLEOLIN, KYAT3, ELMOD2, PTPN13, EP400, OSBPL1A, EXOC7, SEC22A, FAN1, FBXO3,
RAP2C, LRRC57, NUFIP1, USF3, TRIM13, ME2, SNX14, DKC1, POGLUT3, LTV1, SLC16A14, LIX1L, MID1, DENR, RADX, NIPBL, GPATCH4, EGLN3, CLSPN, C21orf91, ZNF649, ZNF664, NADSYN1, ARL1, TBCK,
TNPO1, PLEKHA1, MAP1LC3B, SOCS5, MTHFD2, ZFP1, NUS1, UBA2, PTPN2, BRAP, MAP3K5, LPGAT1, ZBTB35, GABRB3, ATG12, MEGF9, ADD3, FAM161A, ATP6AP2, PTPN21, CRISPLD1, UBE2N, KLHL5, POP1, C1orf52,
TASOR2, NEIL3, ETFDH, NIN, TYW1, EIF3B, NFIL3, MRPL30, HLTF, RARS1, NUP50, DOP1A, KMT2A, PCDH19, CCDC125, RPF2, EP300, PTPN3, RIMOC1, SCML1, RPS6KC1, CRYBG1, GATAD1, NPHP3, ATG5,
ZNF805, GIT1, PGAP4, RPAP3, NOC3L, DDX52, SORL1, GOLT1B, TMEM135, MOB3B, CAMK2D, GLO1, TBC1D15, PIGW, PLAAT1, VPS13B, SRSF3, ABCB7, HCFC2, LRRC8D, TMEM209, RAB5A, TNRC6A, SETD3, ARB2A,
SUCLG2, USP32, PBRM1, NCAPG2, ACTR8, COG5, RNASEH2B, PIK3R1, ZNF277, MET, FANCI, LARP7, NCOA1, PCSK7, DHX33, DNAJC7, ITFG1, MEIS1, BTG1, ZBTB8A, TMEM33, CLCC1, KRTAP19-1, MAP7, PTPRK,
ZNRF3, PAX3, PLEKHF2, HSPA4, SNRPE, SPIRE1, UPF3A, YARS1, NUSAP1, ARCN1, ZNF326, ZFAND6, SENP2, PRIMPOL, PDCD4, TK2, ZNF697, SMG1, ENTPD4, TTK, USP7, ACIN1, PIK3R4, ZNF627, UBR5,
SDCBP, RNF19A, CHMP4C, DNAJB9, SEMA6D, NXPE3, CBL, UBE2J1, RFC4, SRP72, GAS1, SPTBN1, BCOR, TARS1, LYSMD3, NCK1, CRY1, ZNF239, ADAM9, SLMAP, CSE1L, BORA, AGPS, PRKX, TUBGCP2,
YTHDC2, CDKL2, ZNF644, C1GALT1C1, QTRT2, TATDN3, GOLGA8B, OSGIN2, UBE2W, LDAH, RND3, MYO5A, ACTR3, PPP6C, CSNK1A1, PHKA1, RELCH, MAN1A2, UGDH, EVL, ELF1, HDLBP, ZCCHC2, RDH10, PSMC6,
GUF1, RPS6KA3, USP40, NHLRC2, C5orf34, TMEM41B, GTF2H5, LGALS8, AC107883.1, TMEM242, POGK, LARP4B, NOL7, PHF14, VEZT, TMEM237, RSL24D1, C11orf58, MESD, RAB18, HDAC2, NUDT11, NAE1, NDFIP2, RCN1,
UTP25, KIF3B, AGA, QKI, TM2D1, ZNF443, GPR176, SNW1, YPEL5, HIC2, PCM1, DNAJC21, PCNX1, NEBL, KCNJ8, HBS1L, FCF1, DNAJA1, DNAJC10, DSTYK, PTCH1, SYNC, MFSD6, EXOC2, CHD2,
APPL2, YAE1, RFXAP, JADE1, SUPT6H, SPAG16, XPR1, BAZ1B, ATP8B1, DYRK1A, TULP4, PAPOLG, ENPP2, SMC1A, KLF11, MTPN, DSCC1, CYCS, SLC9D1, MBD4, EIF2A, MXI1, CACYBP, EIF4G2, CTNNB1,
CDK6, GPC6, CDC5L, CDKN2B, LONP2, LONRF1, MRPS30, MRPS35, ERCC6, ZNF518B, FAM204A, DENND10P1, MTAP, FABP3, KBTBD6, RALBP1, ABL2, AFF4, VPS36, PLS3, SEC63, ZWILCH, RAB21, HSPA12A, SSR1,
PHAX, NUP160, FAXC, ZBTB10, IWS1, CCDC6, CRYBG3, DDI2, SLFN11, UBE2Q2, ANKH, UBQLN2, KIF1B, ATPSCKMT, CCDC25, NRBF2, UTP20, CMSS1, IFIT5, CD59, FIG4, HHAT, SENP5, AL139156.1, NOTCH2,
CLDN12, SORT1, IFNAR1, PUM2, DNAJC9, ZNF565, BACH1, DENND11, PBDC1, TMEFF1, SGPP2, CCN2, PAXBP1, TIMP3, CAPZA2, COPS5, COL17A1, NT5C2, RNF169, RNF146, TMCC3, TMEM68, PWWP2A, STIL, SAAL1,
CHAMP1, CDC23, UBP1, RIOK2, EXOC6, XTBD1, MRTFA, LRRC8C, ZBTB33, CCDC117, SPG7, MIOS, RAB1A, PRICKLE2, ALX1, KCTD18, ARMCX4, AKAP11, ALCAM, CNOT2, SMURF2, HERC1, VRK1, SLC7A6OS, EGFR,
TCEA1, RFFL, CUL4A, SRSF1, DMXL2, PSME4, FEM1C, VAPA, IBTK, HSPA13, JAK1, MTFR1, PDE7A, FLT1, CMTM6, CRIPAK, CCDC59, FBXL13, ITPRID2, FAM220A, APP, CYB5B, CYB5R4, URI1, NUB1,
VKORC1L1, UTRN, UPF3B, SLF1, PHLDB2, TBC1D12, TUBGCP3, IER3IP1, BCAT1, CD302, SAMD12, PUM1, HDHD2, RAB31, SENP8, GABBR2, ZNF711, CBR4, OTX2, SOWAHA, TMEM50B, TET2, TXNDC16, ORMDL1, FAM114A1,
SORBS2, KAT6A, ATP10D, FBXL5, HMGXB4, DCBLD2, SH3D19, TRAM1, AC092375.1, MSANTD4, USPL1, EIF4ENIF1, POU4F1, CLASP1, DSE, ZNF586, NRDC, C5orf24, NUP205, XK, PTX3, FBXL7, ICE1, AP3M1, DOCK5,
NRXN3, HAUS3, SNX1, NAP1L4, FGF13, E2F8, H1-0, GRPEL2, CDH1, MCFD2, ANKRD13C, HTATSF1, SKP2, RMP64, ENPP1, SS18L1, EXOSC3, NCOA2, FIBIN, SART3, RAB11FIP1, PLS1, NCOR1, PICALM, CNN3,
PHACTR4, HS6ST2, LRRC49, KLHDC10, CCT6A, KLF4, SLC35G1, GRHL1, TMEM65, USP25, ANKRD10, JUN, ANAPC7, HNRNPK, CAST, CHRNA3, DHRS2, CGGBP1, SAP18, HK2, RNMT, SEC23IP, CUL3, ERC1, SLC25A24,
AC126755.4, NALF1, PUS3, TTC3, PLEKHA8, PKN2, KBTBD2, BRIX1, MAP1B, EPS15, ANK3, EML4, PARD3, NCOA3, PARD3B, NSF, SH3BGRL, COL4A1, LGR4, SNX7, HNRNPM, CDK13, BRD7, JARID2, WDR33,
GBE1, ADNP, TCF7L2, ATAD1, IL13RA1, ZUP1, NGLY1, STRBP, SNX30, CLCN5, DCAF13, BPTF, TRPS1, IDS, WDR36, CACUL1, ELAVL1, GFRA1, PCBP2, MRPL35, ANKIB1, CDC20, HINT3, KIF2A, FAIM,
SMIM15, SLC2A14, ICE2, KLF9, RBBP6, SNX25, GLCE, TMEM128, PELI1, TUBD1, CCNG1, BTAF1, KPNB1, CERS6, SRP54, ZZZ3, FUS, HMGCS1, ATG2B, ITGB1BP1, STEAP1, CAMLG, DHX57, SLC30A6, SLC26A2,
DST, BBS9, CDYL, TLE4, ARMC8, CAND1, PTGFRN, KDM1B, RP5-862P8.2, FKBP5, DMD, SLC7A1, ARAP2, CCDC43, MEX3C, UFSP2, ZXDC, LEO1, PRKCI, LRPPRC, MAP4K4, FAR2, UBE4B, MAPK1IP1L, SPCS3,
NMT2, GOLPH3, ARHGAP32, RPIA, TOR1AIP1, RAD54B, RDX, YOD1, NOLC1, HYLS1, DDHD1, BIRC2, DCAF16, AC092574.1, IL17RD, PPM1B, HSPA14, MCM8, ADSS2, CD109, CTNNAL1, CRACD, GEMIN2, VRK2, ZNF175,
TES, TMOD3, NFYB, NR3C1, INTS13, WDR41, NLN, DDX21, MRPL42, SOX6, ZNF608, DDX10, PIK3C2A, LIPT1, NUP43, MYO1B, XRN1, NEMP1, GNAQ, DCAF6, PTER, MMGT1, CPSF6, FANCF, CALD1,
SEH1L, PPP4R3B, GRSF1, ZFX, POC1B, GNL3, ATP11A, PALS1, CAV1, VDAC3, DCTN4, VIRMA, ZNF264, RAB3IP, ASPH, SIPA1L1, CEP55, RELL1, ARV1, PWP1, ARFGEF1, UBE2H, CEBPZ, LYPLAL1, SPDL1,
DEPDC1, AZIN1, USO1, CEP128, SNX2, NUDT21, UBE2K, SLF2, ANKRD46, ANO6, PAIP2, CTTN, NKX3-1, ARHGAP10, PSMD6, IMPA1, HLCS, AC116158.1, PANK1, MBOAT2, KBTBD11, RAB2A, SLC35F1, SETX, LATS2,
AFTPH, SNX4, CEP170B, SON, TSNAX, BCCIP, DEMA1, ARL5A, MSI2, CNOT8, CLIC4, TJP1, TRMT6, PRSS23, ZNF271P, KIN, ISCA1, EIF4A2, DHX40, SRPK2, ZNF22, DLG1, SLC39A6, ODZ3, PIGN,
SLC10A4, FRAS1, LARP1B, CHSY1, PPTC7, UBE3A, CCDC47, UBTD2, CLINT1, SNAP29, TRIB1, NR1D2, PDK1, CEP68, CPSF3, TENT2, CNOT6L, WWOX, SGCE, EIF4E, SMARCE1, ARHGEF1, KDM5B, NEDD9, SNRK,
LAMP3, TRAF6, ASAP1, WDCP, CPSF2, SESTD1, FAM107B, RBBP5, SUB1, RAB23, XRCC6, TMEM74, HSPH1, PLPP3, SIPA1L2, FAM3C, GNPNAT1, ATP2B1, ATF2, SOX4, PDZRN3, COA7, STAMBP, PSEN1, TPM4,
PRKCA, SCFD2, MSH3, TMF1, ARID1B, CCDC80, POPDC1, GAB1, RAP1A, MMD, JAM3, TENT5C, ELP1, SLC39A9, LONRF2, SATL1, GNL2, GAPVD1, IVNS1ABP, CRIPT, RNFT1, TMEM106B, CDC7, TMED8, KIF5B,
GPM6B, RBAK, ZNF503, RMI1, NFE2L2, ORC5, MAF, PLEKHA2, OGFOD1, GPATCH2L, ZNF500, METTL9, ACADM, APPL1, MED13L, PIK3C3, PAM, HAUS2, UGCG, DCP2, TPP2, CHEK1, MARCKS, ITPR1, MALAT1,
NAA25, CPD, PANK3, ME1, SLC30A5, AC023165.1, AURKB, SOAT1, KCTD12, DDX18, KLF12, RPL35A, BRMS1L, MTR, CUL4B, HERC5, LRRC40, RAB11A, MRPL39, HSPA9, SETD2, FAT3, PPL, RABEP1, SDE2,
HYCC1, TRMT5, HNRNPA3, CENPI, DCAF1, XRCC5, ARID5B, EHBP1, LPIN2, MSL2, ATXN10, AP3B1, QTGAL, PSAT1, CBLL1, THSD1, RNF182, DEPTOR, MFF, TARDBP, ABCD3, SYPL1, ZNF557, PM20D2, RXYLT1,
METTL16, SLC39A10, POLD3, SLC35F5, WDR48, EIF4EBP2, EXT1, CACHD1, UVRAG, ZBED4, UBR3, EFR3A, CCDC90B, ZBTB24, PGRMC1, PTP4A1, GJC1, BCAS2, SLC25A46, KANSL1, FAM8A1, KITLG, HCN2, SLC35D1, OXR1,
MTUS1, ERBB3, ZNF521, MALT1, SNAI2, RECQL5, TMEM126A, TECR, VTA1, HSF2BP, FNBP1L, SSBP3, SYNCRIP, LRATD2, ELOVL4, ZCCHC14, CMTR2, ZNF548, HNRNPU, TFAM, KDM5A, TMEM45A, GGH, BMPR1B, RFESD,
DSC3, PRDM4, PCK1, PELI2, SLC4A1AP, LAMB1, PRKCH, KIAA1958, EPHA4, BCL11A, EPB41, COMMD2, CDC40, POLR3B, GTF2B, E2F3, IDH3A, PEX13, TRAPPC8, OCRL, MPPED2, THAP1, ELP2, DPP8, SORD,
GPRASP3, ZC3H15, HSPD1, RHOBTB3, RRAGD, SEL1L, NETO2, RAP1B, EPB41L1, KLHL2, UBXN4, AMIGO2, MCAM, DENND5B, CKAP5, SLC23A2, BAG4, RALA, URB1, ATP2B4, PROS1, KIFBP, CADPS2, DTL, H3-3A,
DIXDC1, S100PBP, MINDY1, RPL4, CDK11A, ITGA6, MORC4, CLNS1A, ERCC6L, GSK3B, PRPF38A, IQCB1, ATF6, MYO1C, TM9SF2, HNRNPR, SENP6, ZC3H7A, INTS8, ARHGAP35, ZNF559, KMT5B, GPR160, ANP32E, PPP2R2A,
ZNG1E, STS, AP1G1, TMX1, CEP152, TOP1, ELOVL5, PRKAR2B, RAB22A, DIS3L, TXNDC9, SREK1, BRCC3, RBM7, TET1, TAF5L, PRPF40A, PTGR3, CALCOCO2, STX17, SLC25A30, TAF1A, IQGAP1, RUFY3, RAD50,
TNFRSF11A, SRBD1, KPNA4, RBM18, UBE2G1, POLR2J2, FBN2, SETBP1, AC021593.2, NAA50, PTPN11, GNAI1, SUSD5, PGM3, SEC23B, COL5A2, TBC1D31, MTHFD1L, MRPS14, STON2, TANC1, GNB4, MCUR1, OTULINL, ANKRD11,
NFAT5, PTPN4, WNK1, PRELID3B, TMEM167A, CSPP1, SLC38A2, MYLIP, ETS1, BCLAF1, THNSL1, AGFG1, DSG2, NOP58, CDC50A, C9orf72, FANCA, CDK5RAP2, MTMR12, KLHL7, SPATA7, POLA1, EEIG2, IFNGR1, P4HA1,
LACTB2, GDAP1, ARMC1, CHST11, NEFM, TSLIG3A, HS2ST1, DBF4, EML5, STK3, APC, LEMD3, KCTD1, ARF6, SLC7A2, XIST, SERAC1, ZNF106, FBXO30, RCBTB2, FOCAD, GPD1L, SNTB2, PPM1J, FAM76B,
NFIA, NUP88, RFX7, KMT2C, SYT1, ZNF57, AL049698.1, GFPT1, CRACR2A, TMEM192, EIF5A2, UGT8, CLASP2, SARNP, AMD1, RNF14, KIFAP3, CLIP1, LDHB, SPEN, FRG1BP, SLC22A3, NELL2, CFL2, TAP2,
CHUK, ZKSCAN8, EBF3, KDSR, MOSPD1, CYLD, NUDCD1, HMGN4, SS18, SMG7, SYNRG, SCAF8, EIF4G3, HMGB1, SEC62, ACOX1, FERRY3, GMFB, CDC14B, RPL37, KCTD13, ACTR2, GPD2, HSD17B11, TLDC2,
ZNF160, PGGT1B, MTBP, TACC1, EMC9, KCTD3, SCOC, ZNF207, PHLPP2, HIF1A, AAGAB, TMEM47, DDX5, SATB2, PGF, KLHL23, SMC3, UFM1, C5orf22, CEP63, DTX3L, ARF1, LRP12, POT1, C4orf46,
OGT, TMEM100, PIGK, FREM2, FBXL3, CUL2, NIPAL2, MAGI1, ANKRD6, PRRG1, SSX1, RNF38, SCRN1, PPIL3, BBS2, KIAA0319, TRIAP1, SHTN1, KIAA1549, EIF2S2, TRA2B, ASH1L, OTUD1, ZBTB43, CHD7,
RPA1, PEX12, SFMBT2, RSL1D1, NMD3, AL445183.1, RHOU, GM2A, TM7SF3, ZNF638, DISC1, ARL8B, MTERF2, HBP1, SGK3, HAT1, PYROXD1, POLE, PDE8A, SMU1, B4GALT4, RBM47, NEMF, ENPP4, G2E3,
NUDT3, CCND2, CNEP1R1, CTBP2, ZNF451, RANBP2, CMTM7, DCLRE1A, HPS5, PDLIM5, CNOT1, EIF5, MBTPS2, COQ10B, SRSF8, ACVR2B, GALNT12, COA8, CAMK2G, RBBP8, SFRP1, RPL35, HACD3, CAMSAP1, TEX13B,
PBX1, PCGF6, SLC39A14, MIMS2, USP9X, IARS2, SEC24A, TRMT11, CTR9, PPP2CA, OLA1, ASAH1, LACTB, ZNHIT6, PITPNA, CTTNBP2NL, ADCY7, SLC6A15, YIPF6, ATRX, SERBP1, PAXIP1, BHLHE40, PGRMC2, LUC7L3,
FNTA, GCH1, ACAP2, CMTM4, SLC2A3, PSMD10, YWHAQ, GTF2H1, C3orf38, ORAI2, MTPAP, NR2C1, RAD51B, CCNE2, SHCBP1, C6ORF15_2, ANKRD28, GCNT1, SUCLA2, ZNF184, DIP2A, MTIF2, ZNF562, TBC1D4, ASPM

Study: PMID:18362358
